Disease: Congenital progressive bone marrow failure-B-cell immunodeficiency-skeletal dysplasia syndrome
Species: Homo sapiens
Database: Orphanet rare diseases and associated genes
Description: A rare multiple congenital anomalies/dysmorphic syndrome characterized by early-onset progressive bone marrow failure with anemia, leukopenia, mild thrombopenia, and myelodysplastic features, as well as non-hematologic manifestations, such as developmental delay, cataracts, facial dysmorphism, short stature, and skeletal anomalies. Immunodeficiency primarily affects B-cells and may lead to increased susceptibility to infections. Additional reported features include dry skin and eczema, cardiac anomalies, hearing loss, and reduction of cerebral volume on brain imaging.
Identifier: ORPHA:508542
Parent terms: is a Syndrome with limb reduction defects; is a Multiple congenital anomalies/dysmorphic syndrome-intellectual disability; is a Genetic multiple congenital anomalies/dysmorphic syndrome-intellectual disability; is a Genetic syndrome with limb reduction defects; is a Immuno-osseous dysplasia; is a Refractory cytopenia with multilineage dysplasia

Associated genes (1):
- MYSM1 (Myb like, SWIRM and MPN domains 1): disease-causing germline mutation(s), PMID:28115216
